# myelination

Organism: Mus musculus
Source: Gene Ontology annotations
Aspect: biological process
Evidence codes: IBA biological aspect of ancestor; IDA direct assay; IEA electronic annotation; IGI genetic interaction; IMP mutant phenotype; ISO sequence orthology; ISS sequence or structural similarity; TAS traceable author statement

The process in which myelin sheaths are formed and maintained around neurons. Oligodendrocytes in the brain and spinal cord and Schwann cells in the peripheral nervous system wrap axons with compact layers of their plasma membrane. Adjacent myelin segments are separated by a non-myelinated stretch of axon called a node of Ranvier.

Genes annotated directly (74):
- Hexb (hexosaminidase B): acts upstream of or within, IGI with Hexa PMID:9184660
- Serinc5 (serine incorporator 5): acts upstream of or within, IDA PMID:16405874
- Mir204 (microRNA 204): acts upstream of or within, IDA PMID:20805985
- Mir338 (microRNA 338): acts upstream of or within, IDA PMID:20805985
- Psap (prosaposin): acts upstream of or within, IMP PMID:11371512
- Nab1 (Ngfi-A binding protein 1): acts upstream of or within, IGI with Nab2 PMID:16136673
- Adgrg1 (adhesion G protein-coupled receptor G1): involved in, IDA PMID:29809138
- Gnpat (glyceronephosphate O-acyltransferase): acts upstream of or within, IMP PMID:19270340
- Cldn5 (claudin 5): involved in, ISO; IEA
- Mir146b (microRNA 146b): acts upstream of or within, IDA PMID:20805985
- Cntnap1 (contactin associated protein-like 1): involved in, IGI with Cntnap2 (occurs in optic nerve) PMID:31641127; IGI with Mag (occurs in optic nerve) PMID:31641127; IBA
- Large1 (LARGE xylosyl- and glucuronyltransferase 1): acts upstream of or within, IMP PMID:32453729
- Cntn1 (contactin 1): involved in, IGI with Mag (occurs in optic nerve) PMID:31641127; IGI with Mag (occurs in spinal cord) PMID:31641127; IMP (occurs in optic nerve) PMID:31641127; IMP (occurs in spinal cord) PMID:31641127
- Amigo1 (adhesion molecule with Ig like domain 1): involved in, IEA; ISS PMID:12629050
- Erbb2 (erb-b2 receptor tyrosine kinase 2): acts upstream of or within, IMP PMID:10704452 | involved in, IMP PMID:10704452; IMP PMID:18760695
- Xk (X-linked Kx blood group antigen, Kell and VPS13A binding protein): acts upstream of or within, IMP (occurs in sciatic nerve) PMID:24405768; IMP (occurs in spinal cord ventral horn) PMID:24405768
- Lgi4 (leucine-rich repeat LGI family, member 4): acts upstream of or within, IMP PMID:15282162; IDA PMID:16341215; IMP PMID:16341215
- Reg2 (regenerating islet-derived 2): acts upstream of or within, IMP (occurs in hypoglossal nerve) PMID:18678917
- Mir23b (microRNA 23b): acts upstream of or within, IDA PMID:20805985
- Selenoi (selenoprotein I): involved in, IMP PMID:38582453
- Mpz (myelin protein zero): acts upstream of or within, IMP PMID:20731761 | involved in, ISS; IBA; ISO
- Gal3st1 (galactose-3-O-sulfotransferase 1): acts upstream of or within, IMP PMID:11917099 | involved in, IBA
- Bcas1 (brain enriched myelin associated protein 1): involved in, IMP PMID:28230289; IBA
- Map2k2 (mitogen-activated protein kinase kinase 2): involved in, IMP PMID:10704452; IMP PMID:18760695; IEA
- Hexa (hexosaminidase A): acts upstream of or within, IGI with Hexb PMID:9184660
- Map2k1 (mitogen-activated protein kinase kinase 1): involved in, IMP PMID:10704452; IMP PMID:18760695; IEA
- Mir24-1 (microRNA 24-1): acts upstream of or within, IDA PMID:20805985
- Mir100 (microRNA 100): acts upstream of or within, IDA PMID:20805985
- Mir140 (microRNA 140): acts upstream of or within, IDA PMID:20805985
- Mir34a (microRNA 34a): acts upstream of or within, IDA PMID:20805985
- Ntf3 (neurotrophin 3): involved in, ISO
- Fyn (Fyn proto-oncogene, Src family tyrosine kinase): acts upstream of or within, TAS PMID:11826099
- Pou3f1 (POU domain, class 3, transcription factor 1): acts upstream of or within, IMP PMID:15282162
- Mag (myelin-associated glycoprotein): involved in, IGI with Cntn1 (occurs in optic nerve) PMID:31641127; IGI with Cntn1 (occurs in spinal cord) PMID:31641127; IGI with Cntnap1 (occurs in optic nerve) PMID:31641127; IGI with Cntnap2 (occurs in optic nerve) PMID:31641127; 2 more
- Mir195a (microRNA 195a): acts upstream of or within, IDA PMID:20805985
- Ugt8a (UDP galactosyltransferase 8A): acts upstream of or within, TAS PMID:11917099 | involved in, IEA
- Mir24-2 (microRNA 24-2): acts upstream of or within, IDA PMID:20805985
- Mal (myelin and lymphocyte protein, T cell differentiation protein): involved in, IMP (occurs in optic nerve) PMID:11032882; IBA; ISO; IEA
- Mir30a (microRNA 30a): acts upstream of or within, IDA PMID:20805985
- Mapk1 (mitogen-activated protein kinase 1): involved in, IMP PMID:10704452; IMP PMID:18760695
- Mbp (myelin basic protein): acts upstream of or within, IDA PMID:14614079 | involved in, IBA; ISO
- Mpdz (multiple PDZ domain crumbs cell polarity complex component): involved in, ISO
- Erbb3 (erb-b2 receptor tyrosine kinase 3): involved in, IMP PMID:10704452; IMP PMID:18760695
- Tsc1 (TSC complex subunit 1): acts upstream of or within, IMP PMID:17522300
- Egr2 (early growth response 2): acts upstream of or within, IMP PMID:10704452; IMP PMID:16136673; IMP PMID:20427655
- Nab2 (Ngfi-A binding protein 2): acts upstream of or within, IGI with Nab1 PMID:16136673
- Jam3 (junction adhesion molecule 3): acts upstream of or within, IMP PMID:18048693
- Afg3l2 (AFG3-like AAA ATPase 2): acts upstream of or within, IMP PMID:2917690
- Galc (galactosylceramidase): acts upstream of or within, IMP PMID:11371512
- Grb2 (growth factor receptor bound protein 2): involved in, IMP PMID:10704452; IMP PMID:18760695
- Mir138-2 (microRNA 138-2): acts upstream of or within, IDA PMID:20805985
- Tspan2 (tetraspanin 2): acts upstream of or within, IGI with Plp1 PMID:24038504
- Slc8a3 (solute carrier family 8 (sodium/calcium exchanger), member 3): involved in, IMP PMID:21959935
- Myo5a (myosin VA): acts upstream of or within, IMP PMID:1150661
- Mir27b (microRNA 27b): acts upstream of or within, IDA PMID:20805985
- Nrg1 (neuregulin 1): involved in, IMP PMID:10704452; IMP PMID:18760695
- Cntnap2 (contactin associated protein-like 2): involved in, IGI with Cntnap1 (occurs in optic nerve) PMID:31641127; IGI with Mag (occurs in optic nerve) PMID:31641127
- Mir138-1 (microRNA 138-1): acts upstream of or within, IDA PMID:20805985
- Raf1 (Raf1 proto-oncogene, serine/threonine kinase): involved in, IMP PMID:10704452; IMP PMID:18760695
- Sos1 (SOS Ras/Rac guanine nucleotide exchange factor 1): involved in, IMP PMID:10704452; IMP PMID:18760695
- Tnfrsf21 (tumor necrosis factor receptor superfamily, member 21): involved in, IMP PMID:21725297
- Olig2 (oligodendrocyte transcription factor 2): acts upstream of or within, IMP PMID:16436615 | involved in, IEA
- Pmp22 (peripheral myelin protein 22): acts upstream of or within, IMP PMID:20731761; IMP PMID:28108290 | involved in, ISO
- Kel (Kell metallo-endopeptidase): acts upstream of or within, IMP (occurs in sciatic nerve) PMID:24405768; IMP (occurs in spinal cord ventral horn) PMID:24405768
- Plp1 (proteolipid protein (myelin) 1): acts upstream of or within, IMP PMID:1150661; TAS PMID:12091477; IMP PMID:1373175; IGI with Tspan2 PMID:24038504; 1 more | involved in, ISO
- Mapk3 (mitogen-activated protein kinase 3): involved in, IMP PMID:10704452; IMP PMID:18760695
- Tgfb1 (transforming growth factor, beta 1): involved in, ISO; IEA
- Hycc1 (hyccin PI4KA lipid kinase complex subunit 1): involved in, IMP PMID:26571211
- Qki (quaking, KH domain containing RNA binding): acts upstream of or within, IMP PMID:1150661; IMP PMID:1373175
- Pomgnt1 (protein O-linked mannose beta 1,2-N-acetylglucosaminyltransferase): acts upstream of or within, IMP PMID:32453729
- Zfp24 (zinc finger protein 24): involved in, IMP PMID:20080941
- Hras (Hras proto-oncogene, GTPase): involved in, IMP PMID:10704452; IMP PMID:18760695
- Gjc3 (gap junction protein, gamma 3): acts upstream of or within, IMP PMID:16481432
- Atrn (attractin): acts upstream of or within, IMP PMID:18064672

Genes annotated directly: involved in, IEA (4):
- Dhh (desert hedgehog)
- Lpar1 (lysophosphatidic acid receptor 1)
- Nfasc (neurofascin)
- Pals1 (protein associated with LIN7 1, MAGUK family member)

Genes annotated directly: involved in, ISS; IEA; ISO (6):
Acer3, Adgrg6, Eif2b2, Eif2b4, Eif2b5, Tmem163

Genes annotated directly: involved in, IBA (5):
- Cmtm8 (CKLF-like MARVEL transmembrane domain containing 8)
- Mal2 (mal, T cell differentiation protein 2)
- Mall (mal, T cell differentiation protein-like)
- Marveld1 (MARVEL (membrane-associating) domain containing 1)
- Pllp (plasma membrane proteolipid)

Further genes annotated to more specific terms (65):
- Cntn2 (contactin 2)
- Id4 (inhibitor of DNA binding 4)
- Dag1 (dystroglycan 1)
- Cadm4 (cell adhesion molecule 4)
- Ntrk2 (neurotrophic tyrosine kinase, receptor, type 2)
- Degs1l (delta 4-desaturase, sphingolipid 1 like)
- Cd9 (CD9 antigen)
- Pou3f2 (POU domain, class 3, transcription factor 2)
- Tlr2 (toll-like receptor 2)
- Sox10 (SRY (sex determining region Y)-box 10)
- Myoc (myocilin)
- Tppp (tubulin polymerization promoting protein)
- Ppp3r1 (protein phosphatase 3, regulatory subunit B, alpha isoform (calcineurin B, type I))
- Cnp (2',3'-cyclic nucleotide 3' phosphodiesterase)
- Fig4 (FIG4 phosphoinositide 5-phosphatase)
- Mios (meiosis regulator for oocyte development)
- Pten (phosphatase and tensin homolog)
- Nkx6-2 (NK6 homeobox 2)
- Ski (ski proto-oncogene)
- Pikfyve (phosphoinositide kinase, FYVE type zinc finger containing)
- Akt2 (Akt serine/threonine kinase 2)
- Ndrg1 (N-myc downstream regulated gene 1)
- Ulk4 (unc-51-like kinase 4)
- Gpm6b (glycoprotein m6b)
- Nf1 (neurofibromin 1)
- Akt1 (Akt serine/threonine kinase 1)
- Ckap5 (cytoskeleton associated protein 5)
- Cxcr4 (C-X-C motif chemokine receptor 4)
- Ercc2 (excision repair cross-complementing rodent repair deficiency, complementation group 2)
- Itgb4 (integrin beta 4)
- Plec (plectin)
- 9630013A20Rik (RIKEN cDNA 9630013A20 gene)
- Sh3tc2 (SH3 domain and tetratricopeptide repeats 2)
- Col6a1 (collagen, type VI, alpha 1)
- Pi4ka (phosphatidylinositol 4-kinase alpha)
- Slc25a46 (solute carrier family 25, member 46)
- Tenm4 (teneurin transmembrane protein 4)
- Degs1 (delta 4-desaturase, sphingolipid 1)
- Arhgef10 (Rho guanine nucleotide exchange factor 10)
- Adam22 (a disintegrin and metallopeptidase domain 22)
- Fa2h (fatty acid 2-hydroxylase)
- Ccdc39 (coiled-coil domain containing 39)
- Ncmap (noncompact myelin associated protein)
- Prx (periaxin)
- Mtmr2 (myotubularin related protein 2)
- Clu (clusterin)
- Abca2 (ATP-binding cassette, sub-family A member 2)
- B4galt5 (UDP-Gal:betaGlcNAc beta 1,4-galactosyltransferase, polypeptide 5)
- Hes5 (hes family bHLH transcription factor 5)
- Enpp1 (ectonucleotide pyrophosphatase/phosphodiesterase 1)
- Pard3 (par-3 family cell polarity regulator)
- Ncstn (nicastrin)
- Sirt2 (sirtuin 2)
- Abcd2 (ATP-binding cassette, sub-family D member 2)
- Ntrk3 (neurotrophic tyrosine kinase, receptor, type 3)
- Sod1 (superoxide dismutase 1, soluble)
- Dicer1 (dicer 1, ribonuclease type III)
- Kcnj10 (potassium inwardly-rectifying channel, subfamily J, member 10)
- Gpc1 (glypican 1)
- B4galt6 (UDP-Gal:betaGlcNAc beta 1,4-galactosyltransferase, polypeptide 6)
- Ilk (integrin linked kinase)
- Abcd1 (ATP-binding cassette, sub-family D member 1)
- Epb41l3 (erythrocyte membrane protein band 4.1 like 3)
- Myrf (myelin regulatory factor)
- Fgfr3 (fibroblast growth factor receptor 3)

Identifier: GO:0042552
Parent terms: is a axon ensheathment
Child terms with annotated genes: central nervous system myelination (31); myelination in peripheral nervous system (34); myelin assembly (27); myelin maintenance (19)
